# Epidermal differentiation complex

Organism: Homo sapiens
Source: HGNC gene groups

The epidermal differentiation complex ( EDC ) is a gene complex comprising over fifty genes encoding proteins involved in the terminal differentiation and cornification of keratinocytes, the primary cell type of the epidermis. In humans, the complex is located on a 1.9 Mbp stretch within chromosome 1q 21. The proteins encoded by EDC genes are closely related in terms of function, and evolutionarily they belong to three distinct gene families : the cornified envelope precursor family, the S100 protein family and the S100 fused type protein (SFTP) family.   It has been hypothesized that the clustering of EDC genes occurred due to duplication events which were evolutionarily favored during the adaptation to terrestrial environments.   EDC proteins have been involved in a variety of skin disorders including ichthyosis vulgaris, atopic dermatitis and psoriasis. References: PMID:22507538, PMID:27054112.

S100 calcium binding proteins (S100) (24):
- S100A7 (S100 calcium binding protein A7)
- S100Z (S100 calcium binding protein Z)
- S100A9 (S100 calcium binding protein A9)
- S100A2 (S100 calcium binding protein A2)
- S100A8 (S100 calcium binding protein A8)
- S100A7P3 (S100 calcium binding protein A7 pseudogene 3)
- S100A4 (S100 calcium binding protein A4)
- S100A7P1 (S100 calcium binding protein A7 pseudogene 1)
- S100A6 (S100 calcium binding protein A6)
- S100A16 (S100 calcium binding protein A16)
- S100A13 (S100 calcium binding protein A13)
- S100A15A (S100 calcium binding protein A15A (pseudogene))
- S100A11 (S100 calcium binding protein A11)
- S100A14 (S100 calcium binding protein A14)
- S100A7A (S100 calcium binding protein A7A)
- S100A7P2 (S100 calcium binding protein A7 pseudogene 2)
- S100A3 (S100 calcium binding protein A3)
- S100A5 (S100 calcium binding protein A5)
- S100P (S100 calcium binding protein P)
- S100A10 (S100 calcium binding protein A10)
- S100G (S100 calcium binding protein G)
- S100B (S100 calcium binding protein B)
- S100A12 (S100 calcium binding protein A12)
- S100A1 (S100 calcium binding protein A1)

Late cornified envelope proteins (LCE) (19):
LCE1A, LCE1B, LCE1C, LCE1D, LCE1E, LCE1F, LCE2A, LCE2B, LCE2C, LCE2D, LCE3A, LCE3B, LCE3C, LCE3D, LCE3E, LCE4A, LCE5A, LCE6A, LCE7A

S100 fused type protein family (7):
CRNN, FLG, FLG2, HRNR, RPTN, TCHH, TCHHL1

Cornified envelope precursor family (2):
- IVL (involucrin)
- LORICRIN (loricrin cornified envelope precursor protein)

Small proline rich proteins (SPRR) (31):
LCE1A, LCE1B, LCE1C, LCE1D, LCE1E, LCE1F, LCE2A, LCE2B, LCE2C, LCE2D, LCE3A, LCE3B, LCE3C, LCE3D, LCE3E, LCE4A, LCE5A, LCE6A, LCE7A, SPRR1A, SPRR1B, SPRR2A, SPRR2B, SPRR2C, SPRR2D,
SPRR2E, SPRR2F, SPRR2G, SPRR3, SPRR4, SPRR5

Identifier: HGNC group 1354
Child terms with annotated genes: S100 calcium binding proteins (S100) (24); Late cornified envelope proteins (LCE) (19); S100 fused type protein family (7); Cornified envelope precursor family (2); Small proline rich proteins (SPRR) (31)
